Gene list: TG(20:3n6/24:1(15Z)/22:5(7Z,10Z,13Z,16Z,19Z))
Species: Homo sapiens
Database: Harmonizome dataset HMDB Metabolites of Enzymes
Link: http://www.hmdb.ca/metabolites/HMDB53830
Set type: metabolite
Association: protein-metabolite associations by manual literature curation
Measurement: association by literature curation

Genes (34):
SLC27A1, LIPC, CPT2, CPT1A, PNLIPRP2, MOGAT2, PNLIPRP1, LIPF, LPL, CD36, MOGAT3, P4HB, DGAT2, APOA4, LIPA, PNPLA4, PLB1, PNLIP, DGAT1, LIPE, PNPLA3, MOGAT1, LIPG, APOA5, MTTP,
APOB, CES1, APOE, APOA1, MGLL, CPT1B, CETP, CEL, APOC3
